GO term: Lsm2-8 complex
Species: Macaca mulatta
Database: Gene Ontology annotations
Description: A heteroheptameric, nuclear protein complex composed of Lsm2, Lsm3, Lsm4, Lsm5, Lsm6, Lsm7, and Lsm8, or orthologs thereof, that selectively binds to snRNAs, in particular U6 or U6atac snRNAs, and also to unspliced transcripts localized within the nucleus.
Identifier: GO:0120115
Parent terms: is a Sm-like protein family complex
Aspect: cellular component
Evidence codes: IBA biological aspect of ancestor; IEA electronic annotation

Genes annotated directly (1):
- LSM5 (LSM5 homolog, U6 small nuclear RNA and mRNA degradation associated): part of, IEA; IBA

Genes annotated directly: part of, IEA (5):
- LSM3 (LSM3 homolog, U6 small nuclear RNA and mRNA degradation associated)
- LSM4 (LSM4 homolog, U6 small nuclear RNA and mRNA degradation associated)
- LSM6 (LSM6 homolog, U6 small nuclear RNA and mRNA degradation associated)
- LSM7 (LSM7 homolog, U6 small nuclear RNA and mRNA degradation associated)
- LSM8 (LSM8 homolog, U6 small nuclear RNA associated)
